Organism: Homo sapiens
Source: miEAA, miRTarBase mature

microRNAs (20):
- hsa-miR-664a-3p
- hsa-miR-136-5p
- hsa-miR-6762-3p
- hsa-miR-6842-3p
- hsa-miR-30b-5p
- hsa-miR-183-5p
- hsa-miR-4738-5p
- hsa-let-7a-5p
- hsa-miR-3936
- hsa-miR-21-5p
- hsa-miR-210-3p
- hsa-miR-647
- hsa-let-7c-3p
- hsa-miR-421
- hsa-miR-604
- hsa-miR-369-3p
- hsa-miR-4666b
- hsa-miR-18a-3p
- hsa-miR-4760-3p
- hsa-let-7b-5p

microRNA set: NIPBL
